GO term: corticotropin-releasing hormone binding
Species: Drosophila melanogaster
Database: Gene Ontology annotations
Description: Binding to corticotropin-releasing hormone, a polypeptide hormone involved in the stress response. It is released by the hypothalamus and stimulates the release of corticotropin by the anterior pituitary gland.
Identifier: GO:0051424
Synonyms: corticoliberin binding; corticotropin-releasing factor binding; CRF binding; CRH binding
Parent terms: is a peptide hormone binding
Aspect: molecular function
Evidence codes: IBA biological aspect of ancestor; IEA electronic annotation

Genes annotated directly (1):
- CG15537 (uncharacterized protein): enables, IEA; IBA
